regulation of steroid metabolic process
Mus musculus, Gene Ontology annotations

Any process that modulates the frequency, rate or extent of the chemical reactions and pathways involving steroids.

Identifier: GO:0019218
Synonyms: regulation of steroid metabolism
Parent terms: is a regulation of lipid metabolic process
Regulates: regulates steroid metabolic process
Child terms with annotated genes: regulation of glucocorticoid metabolic process (14); regulation of aldosterone metabolic process (9); negative regulation of steroid metabolic process (29); positive regulation of steroid metabolic process (56); regulation of steroid biosynthetic process (102); regulation of cholesterol metabolic process (58)
Aspect: biological process
Evidence codes: IDA direct assay; IEA electronic annotation; IGI genetic interaction; IMP mutant phenotype; ISO sequence orthology

Genes annotated directly (6):
- Foxa2 (forkhead box A2): acts upstream of or within, IDA (regulates steroid metabolic process) PMID:22737085; IMP (regulates steroid metabolic process) PMID:22737085
- Abca2 (ATP-binding cassette, sub-family A member 2): acts upstream of, ISO
- Rorc (RAR-related orphan receptor gamma): involved in, IMP PMID:17666523
- Stat5a (signal transducer and activator of transcription 5A): acts upstream of or within, IGI with Stat5b (regulates steroid metabolic process) PMID:15471942 | involved in, IEA
- Rora (RAR-related orphan receptor alpha): involved in, IMP PMID:17666523
- Stat5b (signal transducer and activator of transcription 5B): acts upstream of or within, IGI with Stat5a (regulates steroid metabolic process) PMID:15471942 | involved in, IEA

Further genes annotated to more specific terms (122):
- Abcg1 (ATP binding cassette subfamily G member 1)
- Abcg4 (ATP binding cassette subfamily G member 4)
- Acadl (acyl-Coenzyme A dehydrogenase, long-chain)
- Acadvl (acyl-Coenzyme A dehydrogenase, very long chain)
- Adora2b (adenosine A2b receptor)
- Agt (angiotensinogen)
- Agtr1a (angiotensin II receptor, type 1a)
- Agtr1b (angiotensin II receptor, type 1b)
- Akr1c18 (aldo-keto reductase family 1, member C18)
- Akt1 (Akt serine/threonine kinase 1)
- Apoa1 (apolipoprotein A-I)
- Apob (apolipoprotein B)
- Apoe (apolipoprotein E)
- Aqp8 (aquaporin 8)
- Armc5 (armadillo repeat containing 5)
- Arv1 (ARV1 homolog, fatty acid homeostasis modulator)
- Asah1 (N-acylsphingosine amidohydrolase 1)
- Atp1a1 (ATPase, Na+/K+ transporting, alpha 1 polypeptide)
- Bglap (bone gamma carboxyglutamate protein)
- Bglap2 (bone gamma-carboxyglutamate protein 2)
- Bmp2 (bone morphogenetic protein 2)
- Bmp5 (bone morphogenetic protein 5)
- Bmp6 (bone morphogenetic protein 6)
- Ces1a (carboxylesterase 1A)
- Ces1e (carboxylesterase 1E)
- Ces1f (carboxylesterase 1F)
- Ces1g (carboxylesterase 1G)
- Cga (glycoprotein hormones, alpha subunit)
- Ch25h (cholesterol 25-hydroxylase)
- Chlsn (cholesin)
- Clcn2 (chloride channel, voltage-sensitive 2)
- Cmtm2a (CKLF-like MARVEL transmembrane domain containing 2A)
- Creb1 (cAMP responsive element binding protein 1)
- Cyp17a1 (cytochrome P450, family 17, subfamily a, polypeptide 1)
- Cyp7a1 (cytochrome P450, family 7, subfamily a, polypeptide 1)
- Dab2 (disabled 2, mitogen-responsive phosphoprotein)
- Ddx20 (DEAD box helicase 20)
- Dgat2 (diacylglycerol O-acyltransferase 2)
- Dgkq (diacylglycerol kinase, theta)
- Dhcr7 (7-dehydrocholesterol reductase)
- Dhh (desert hedgehog)
- Dkk3 (dickkopf WNT signaling pathway inhibitor 3)
- Dkkl1 (dickkopf-like 1)
- Egr1 (early growth response 1)
- Ephx2 (epoxide hydrolase 2, cytoplasmic)
- Erlin1 (ER lipid raft associated 1)
- Erlin2 (ER lipid raft associated 2)
- Fancd2os (Fancd2 opposite strand)
- Fdps (farnesyl diphosphate synthetase)
- Fgf1 (fibroblast growth factor 1)
- Fgf15 (fibroblast growth factor 15)
- Fgfr4 (fibroblast growth factor receptor 4)
- Fmo5 (flavin containing monooxygenase 5)
- Fshb (follicle stimulating hormone beta)
- Gal (galanin and GMAP prepropeptide)
- Gfi1 (growth factor independent 1 transcription repressor)
- Ggcx (gamma-glutamyl carboxylase)
- Gh (growth hormone)
- Gnai1 (G protein subunit alpha i1)
- Gnb3 (guanine nucleotide binding protein (G protein), beta 3)
- Gpr146 (G protein-coupled receptor 146)
- Gprc6a (G protein-coupled receptor, family C, group 6, member A)
- H6pd (hexose-6-phosphate dehydrogenase (glucose 1-dehydrogenase))
- Hrh1 (histamine receptor H1)
- Idi2 (isopentenyl-diphosphate delta isomerase 2)
- Ifng (interferon gamma)
- Igf1 (insulin-like growth factor 1)
- Igf1r (insulin-like growth factor I receptor)
- Igf2 (insulin-like growth factor 2)
- Igfbp7 (insulin-like growth factor binding protein 7)
- Il1a (interleukin 1 alpha)
- Insig1 (insulin induced gene 1)
- Insig2 (insulin induced gene 2)
- Kcnma1 (potassium large conductance calcium-activated channel, subfamily M, alpha member 1)
- Kpnb1 (karyopherin subunit beta 1)
- Ldlr (low density lipoprotein receptor)
- Lep (leptin)
- Lhcgr (luteinizing hormone/choriogonadotropin receptor)
- Lmf1 (lipase maturation factor 1)
- Lpcat3 (lysophosphatidylcholine acyltransferase 3)
- Malrd1 (MAM and LDL receptor class A domain containing 1)
- Mapk1 (mitogen-activated protein kinase 1)
- Marchf6 (membrane associated ring-CH-type finger 6)
- Mbtps1 (membrane-bound transcription factor peptidase, site 1)
- Mbtps2 (membrane-bound transcription factor peptidase, site 2)
- Mc2r (melanocortin 2 receptor)
- Nfkb1 (nuclear factor of kappa light polypeptide gene enhancer in B cells 1, p105)
- Npy1r (neuropeptide Y receptor Y1)
- Nr0b1 (nuclear receptor subfamily 0, group B, member 1)
- Nr1d1 (nuclear receptor subfamily 1, group D, member 1)
- Nr3c1 (nuclear receptor subfamily 3, group C, member 1)
- Nr5a2 (nuclear receptor subfamily 5, group A, member 2)
- Paqr3 (progestin and adipoQ receptor family member III)
- Pck1 (phosphoenolpyruvate carboxykinase 1, cytosolic)
- Pde8b (phosphodiesterase 8B)
- Pex2 (peroxisomal biogenesis factor 2)
- Pomc (pro-opiomelanocortin-alpha)
- Por (cytochrome p450 oxidoreductase)
- Ppargc1a (peroxisome proliferative activated receptor, gamma, coactivator 1 alpha)
- Prkaca (protein kinase, cAMP dependent, catalytic, alpha)
- Prkg1 (protein kinase, cGMP-dependent, type I)
- Prox1 (prospero homeobox 1)
- Qki (quaking, KH domain containing RNA binding)
- Rest (RE1-silencing transcription factor)
- Scap (SREBF chaperone)
- Scp2 (sterol carrier protein 2, liver)
- Sec14l2 (SEC14-like lipid binding 2)
- Serpina12 (serine (or cysteine) peptidase inhibitor, clade A (alpha-1 antiproteinase, antitrypsin), member 12)
- Sf1 (splicing factor 1)
- Sirt1 (sirtuin 1)
- Snai1 (snail family zinc finger 1)
- Snai2 (snail family zinc finger 2)
- Srebf1 (sterol regulatory element binding transcription factor 1)
- Srebf2 (sterol regulatory element binding factor 2)
- Star (steroidogenic acute regulatory protein)
- Stard4 (StAR related lipid transfer domain containing 4)
- Stub1 (STIP1 homology and U-Box containing protein 1)
- Thrb (thyroid hormone receptor beta)
- Tnf (tumor necrosis factor)
- Tspo (translocator protein)
- Ttc39b (tetratricopeptide repeat domain 39B)
- Wnt4 (WNT family member 4)
